Xxylt1
Mus musculus, miEAA, miRTarBase mature

microRNAs (5):
- mmu-miR-19b-3p
- mmu-miR-24-3p
- mmu-miR-26a-5p
- mmu-miR-425-5p
- mmu-miR-9-5p
